Organism: Caenorhabditis elegans
Source: WormEnrichr library Coexpression Predicted GO Molecular Function 2018
Set type: genes predicted for the term from their co-expression with genes already linked to it

Genes (200):
lgc-39, saeg-1, F21D12.3, egl-19, daf-37, kvs-2, mgl-3, lgc-56, lgc-4, cat-1, ptp-3, gpa-7, rab-3, flp-13, unc-18, cpna-5, aex-3, glr-1, acr-19, klp-13, ser-2, unc-47, mec-4, daf-7, snt-7,
cccp-1, dgk-1, cmk-1, glc-3, cka-2, sad-1, ckk-1, amt-2, npr-28, flp-1, unc-36, unc-31, trk-1, kcc-2, lgc-46, dop-5, nhr-6, snt-1, dkf-2, lgc-50, kcnl-4, ser-7, acr-12, mgl-2, tax-6,
ncx-5, H10E21.5, seb-3, mec-1, lim-4, ckr-2, unc-104, clip-1, unc-49, cdkl-1, unc-103, exp-2, npr-27, egl-47, irk-1, kcnl-2, trp-1, tig-2, twk-43, aex-6, egl-36, unc-10, unc-80, kvs-3, npr-1,
sbt-1, shl-1, mec-3, cho-1, shk-1, unc-2, kcnl-1, mec-17, gpa-3, tmc-1, glr-5, mps-1, ubc-17, tbc-18, syd-1, plc-1, mod-1, kin-2, unc-43, lgc-30, flp-18, gar-2, gpa-14, gbb-2, pdfr-1,
twnk-1, abts-3, npr-4, acr-2, tyra-3, tyra-2, npr-3, dop-1, twk-17, sta-1, pde-6, gpcp-1, gbb-1, jun-1, ptl-1, gar-1, npr-26, nmr-1, cfi-1, lron-14, des-2, shw-1, mec-7, mec-10, egl-23,
hif-1, egl-2, cest-19, gpa-2, deg-3, gnrr-4, ser-3, pde-4, tbc-8, dop-3, inx-1, unc-73, kcnl-3, camt-1, F43C9.2, rab-37, scd-2, aat-5, pde-1, twk-7, marc-5, tba-5, dop-2, lgc-41, flp-9,
sulp-1, unc-77, tag-180, snt-3, lgc-38, flp-7, klu-2, eat-4, unc-7, pitp-1, M03C11.1, arrd-17, kvs-1, avr-14, lgc-58, slo-2, klp-4, npr-18, egl-21, snt-4, cal-4, unc-9, dlk-1, npr-16, jnk-1,
unc-58, dyn-1, capa-1, lin-14, ida-1, unc-13, tbc-16, amt-3, snt-5, ncx-4, tom-1, F10E7.9, dop-6, cpna-4, lgc-57, twk-29, tpa-1, cha-1, unc-25, trp-2, unc-14, che-7, ccb-1, kin-29, ubc-21

Gene set: calcium-activated potassium channel activity (GO:0015269)
